LINC02011
Homo sapiens, Enrichr library lncHUB lncRNA Co-Expression

Set type: genes whose expression correlates most with the named gene across public RNA-seq samples
Resource: https://amp.pharm.mssm.edu/lnchub/

Genes (100):
- OR14J1 (olfactory receptor family 14 subfamily J member 1)
- APOA2 (apolipoprotein A2)
- LACTB2 (lactamase beta 2)
- CHST13 (carbohydrate sulfotransferase 13)
- UGT1A3 (UDP glucuronosyltransferase family 1 member A3)
- PAH (phenylalanine hydroxylase)
- SLC35D2 (solute carrier family 35 member D2)
- LEPR (leptin receptor)
- HSD3B7 (hydroxy-delta-5-steroid dehydrogenase, 3 beta- and steroid delta-isomerase 7)
- TST (thiosulfate sulfurtransferase)
- SLC67A1 (solute carrier family 67 member 1)
- ABCC2 (ATP binding cassette subfamily C member 2)
- GALK1 (galactokinase 1)
- SLC39A5 (solute carrier family 39 member 5)
- AKR1C4 (aldo-keto reductase family 1 member C4)
- ABCC6 (ATP binding cassette subfamily C member 6)
- SCLY (selenocysteine lyase)
- FGFR4 (fibroblast growth factor receptor 4)
- OAF (out at first homolog)
- CLYBL (citramalyl-CoA lyase)
- LBX2 (ladybird homeobox 2)
- MCRIP2 (MAPK regulated corepressor interacting protein 2)
- SLC23A1 (solute carrier family 23 member 1)
- HGD (homogentisate 1,2-dioxygenase)
- FUOM (fucose mutarotase)
- PECR (peroxisomal trans-2-enoyl-CoA reductase)
- CLDND2 (claudin domain containing 2)
- FAHD1 (FAH domain containing oxaloacetate decarboxylase 1)
- THPO (thrombopoietin)
- MPST (mercaptopyruvate sulfurtransferase)
- CDHR2 (cadherin related family member 2)
- HYAL1 (hyaluronidase 1)
- UGT1A1 (UDP glucuronosyltransferase family 1 member A1)
- ZNF511-PRAP1 (ZNF511-PRAP1 readthrough)
- TM4SF5 (transmembrane 4 L six family member 5)
- HNF4A (hepatocyte nuclear factor 4 alpha)
- ANKS4B (ankyrin repeat and sterile alpha motif domain containing 4B)
- NPC1L1 (NPC1 like intracellular cholesterol transporter 1)
- XYLB (xylulokinase)
- HKDC1 (hexokinase domain containing 1)
- KLC4 (kinesin light chain 4)
- TMEM176A (transmembrane protein 176A)
- PLA2G12B (phospholipase A2 group XIIB)
- DECR2 (2,4-dienoyl-CoA reductase 2)
- LIME1 (Lck interacting transmembrane adaptor 1)
- F10 (coagulation factor X)
- GLOD5 (glyoxalase domain containing 5)
- PCBD1 (pterin-4 alpha-carbinolamine dehydratase 1)
- C12orf43 (chromosome 12 open reading frame 43)
- SPATA45 (spermatogenesis associated 45)
- BHMT2 (betaine--homocysteine S-methyltransferase 2)
- CCL15 (C-C motif chemokine ligand 15)
- TMEM82 (transmembrane protein 82)
- ZNHIT1 (zinc finger HIT-type containing 1)
- PCYT2 (phosphate cytidylyltransferase 2, ethanolamine)
- MGAT4B (alpha-1,3-mannosyl-glycoprotein 4-beta-N-acetylglucosaminyltransferase B)
- MOGAT3 (monoacylglycerol O-acyltransferase 3)
- LIPC (lipase C, hepatic type)
- TMT1B (thiol methyltransferase 1B)
- MST1 (macrophage stimulating 1)
- HNF1A (HNF1 homeobox A)
- MLXIPL (MLX interacting protein like)
- SLC26A1 (solute carrier family 26 member 1)
- SSUH2 (ssu-2 homolog)
- A1CF (APOBEC1 complementation factor)
- SMLR1 (small leucine rich protein 1)
- DOK4 (docking protein 4)
- NIT2 (nitrilase family member 2)
- IGFBP1 (insulin like growth factor binding protein 1)
- TMEM176B (transmembrane protein 176B)
- SLC67A1-AS (SLC67A1 antisense RNA)
- TRIM10 (tripartite motif containing 10)
- IL17RB (interleukin 17 receptor B)
- ALDH1L1 (aldehyde dehydrogenase 1 family member L1)
- PRAP1 (proline rich acidic protein 1)
- NEK3 (NIMA related kinase 3)
- HOGA1 (4-hydroxy-2-oxoglutarate aldolase 1)
- AMT (aminomethyltransferase)
- MTTP (microsomal triglyceride transfer protein)
- MSRB1 (methionine sulfoxide reductase B1)
- CHDH (choline dehydrogenase)
- FGD5 (FYVE, RhoGEF and PH domain containing 5)
- UGT1A6 (UDP glucuronosyltransferase family 1 member A6)
- ARSL (arylsulfatase L)
- ETFB (electron transfer flavoprotein subunit beta)
- SEPHS2 (selenophosphate synthetase 2)
- GLYCTK (glycerate kinase)
- RBP4 (retinol binding protein 4)
- UGT1A5 (UDP glucuronosyltransferase family 1 member A5)
- UGT1A4 (UDP glucuronosyltransferase family 1 member A4)
- IL32 (interleukin 32)
- ACMSD (aminocarboxymuconate semialdehyde decarboxylase)
- OSGIN1 (oxidative stress induced growth inhibitor 1)
- SOAT2 (sterol O-acyltransferase 2)
- GJB1 (gap junction protein beta 1)
- GSTK1 (glutathione S-transferase kappa 1)
- LYRM1 (LYR motif containing 1)
- CCL16 (C-C motif chemokine ligand 16)
- PPP1R16A (protein phosphatase 1 regulatory subunit 16A)
- NHERF4 (NHERF family PDZ scaffold protein 4)
